VC1
Caenorhabditis elegans, Alliance of Genome Resources curated wild-type expression

Hermaphrodite specific ventral cord motor neuron innervates vulval muscles and ventral body muscles

Identifier: WBbt:0004621
Parent terms: is a VC neuron

Genes expressed here (34):
- cdh-3 (Cadherin-3): (Nematoda Life Stage, in situ reporter) PMID:9012534
- ceh-100 (Homeobox domain-containing protein): (L4 larva Ce, expression assay) PMID:32814896
- ceh-13 (Homeobox protein ceh-13): (L4 larva Ce, in situ reporter) PMID:32814896
- ceh-20 (Homeobox protein ceh-20): (L4 larva Ce, expression assay) PMID:32814896
- ceh-21 (Homeobox protein ceh-21): (L4 larva Ce, in situ reporter) PMID:32814896
- ceh-30 (Homeobox protein ceh-30): (L4 larva Ce, in situ reporter) PMID:32814896
- ceh-38 (Homeobox protein ceh-38;One cut domain family member): (L4 larva Ce, in situ reporter) PMID:32814896
- ceh-39 (Homeobox protein ceh-39): (L4 larva Ce, in situ reporter) PMID:32814896
- ceh-41 (Homeobox domain-containing protein): (L4 larva Ce, in situ reporter) PMID:32814896
- ceh-44 (Homeobox protein cut-like ceh-44): (L4 larva Ce, expression assay) PMID:32814896
- ceh-48 (One cut domain family member): (L4 larva Ce, in situ reporter) PMID:32814896
- ceh-58 (Homeobox domain-containing protein): (L4 larva Ce, expression assay) PMID:32814896
- ceh-74 (Homeobox domain-containing protein): (L4 larva Ce, in situ reporter) PMID:32814896
- ceh-82 (Homeobox domain-containing protein): (L4 larva Ce, in situ reporter) PMID:32814896
- ceh-88 (Homeobox domain-containing protein): (L4 larva Ce, in situ reporter) PMID:32814896
- ceh-89 (Homeodomain-only protein): (L4 larva Ce, expression assay) PMID:32814896
- cho-1 (High-affinity choline transporter 1): (Nematoda Life Stage, in situ reporter) PMID:26705699
- coq-8 (Atypical kinase coq-8, mitochondrial): (Nematoda Life Stage, in situ reporter) PMID:16412698
- dsh-1 (DiSHevelled related): (Nematoda Life Stage, in situ reporter) PMID:21912529
- exc-7 (RRM domain-containing protein): (newly molted young adult hermaphrodite Ce, expression assay) PMID:32550450
- ida-1 (Receptor-type tyrosine-protein phosphatase-like ida-1): (Nematoda Life Stage, in situ reporter) PMID:15180830
- lin-11 (Protein lin-11): (Nematoda Life Stage, in situ reporter) PMID:17237514; (Nematoda Life Stage, in situ reporter) PMID:24185352; 1 more
- lin-39 (Homeobox protein lin-39): (Nematoda Life Stage, in situ reporter) PMID:35226663; (L4 larva Ce, in situ reporter) PMID:32814896
- lin-41 (Protein lin-41): (Nematoda Life Stage, expression assay) PMID:35622497
- mab-5 (Homeobox protein mab-5): (L4 larva Ce, in situ reporter) PMID:32814896
- nsy-7 (Transcription factor nsy-7): (L4 larva Ce, in situ reporter) PMID:32814896
- pag-3 (Zinc finger protein GFI1 homolog pag-3): (Nematoda Life Stage, immunohistochemistry) PMID:11923211
- prkl-1 (LIM zinc-binding domain-containing protein): (Nematoda Life Stage, in situ reporter) PMID:21912529
- unc-17 (Vesicular acetylcholine transporter unc-17): (Nematoda Life Stage, in situ reporter) PMID:26705699
- unc-4 (Homeobox protein unc-4): (L4 larva Ce, expression assay) PMID:32814896
- unc-62 (Homeobox protein unc-62): (L4 larva Ce, in situ reporter) PMID:32814896
- vab-7 (Homeobox protein vab-7): (Nematoda Life Stage, immunohistochemistry) PMID:11861469; (L4 larva Ce, expression assay) PMID:32814896
- vang-1 (Vang-like protein): (Nematoda Life Stage, in situ reporter) PMID:21912529
- zag-1 (Zinc finger E-box-binding homeobox protein zag-1): (L4 larva Ce, in situ reporter) PMID:32814896
